Phenotype: protein/peptide distribution: increased (methyl methanesulfonate)
Species: Saccharomyces cerevisiae S288C
Database: Saccharomyces Genome Database phenotype annotations
Parent terms: is a protein/peptide distribution: increased

Genes whose perturbation gives this phenotype (1):
- DOT1 (histone methyltransferase DOT1): null, classical genetics PMID:18562671
